# organic substance transport (GO:0071702)

Organism: Mus musculus
Source: miEAA, GO Annotations indirect mature

microRNAs (37):
- mmu-miR-181a-5p
- mmu-miR-466i-3p
- mmu-miR-425-5p
- mmu-miR-466d-3p
- mmu-miR-30e-5p
- mmu-miR-669m-3p
- mmu-miR-297b-3p
- mmu-miR-760-5p
- mmu-miR-434-3p
- mmu-miR-511-3p
- mmu-miR-466e-3p
- mmu-miR-1251-5p
- mmu-miR-301b-3p
- mmu-miR-377-3p
- mmu-miR-875-5p
- mmu-miR-410-3p
- mmu-miR-467g
- mmu-miR-466a-3p
- mmu-miR-362-3p
- mmu-miR-124-3p
- mmu-miR-674-5p
- mmu-miR-344d-3p
- mmu-miR-466l-3p
- mmu-miR-3473c
- mmu-miR-344e-3p
- mmu-miR-3473d
- mmu-miR-329-3p
- mmu-miR-1264-3p
- mmu-miR-669f-3p
- mmu-miR-1933-3p
- mmu-miR-453
- mmu-miR-3066-5p
- mmu-miR-34b-5p
- mmu-miR-342-3p
- mmu-miR-1927
- mmu-miR-340-5p
- mmu-miR-466n-3p
